# Neu-Laxova syndrome 1

Organism: Xenopus tropicalis
Source: Alliance of Genome Resources disease annotations
Evidence codes: IEA electronic annotation

A serine deficiency that is characterized by multiple fatal malformations including ichthyosis, microcephaly, central nervous system abnormalities, limb deformities, intrauterine growth restriction, proptosis, anasarca, and micrognathia, and has material basis in autosomal recessive inheritance of mutation in the PHGDH gene on chromosome 1p12, causing issues producing the amino acid serine.

Associated genes (1):
- phgdh (phosphoglycerate dehydrogenase): implicated via orthology, IEA based on PHGDH (Hsa)

Identifier: DOID:0080076
Parent terms: is a serine deficiency; is a microcephaly; is a ichthyosis; is a Fetal Growth Retardation; is a Congenital Limb Deformities; is a Multiple Abnormalities
